positive regulation of triglyceride transport
Macaca mulatta, Gene Ontology annotations

Any process that activates or increases the frequency, rate or extent of triglyceride transport.

Identifier: GO:1905885
Synonyms: positive regulation of triacylglycerol transport; up regulation of triacylglycerol transport; up regulation of triglyceride transport; up-regulation of triacylglycerol transport; up-regulation of triglyceride transport; upregulation of triacylglycerol transport
Parent terms: is a positive regulation of acylglycerol transport; is a regulation of triglyceride transport
Regulates: positively regulates triglyceride transport
Aspect: biological process
Evidence codes: IEA electronic annotation

Genes annotated directly (3):
- LPCAT3 (lysophosphatidylcholine acyltransferase 3): involved in, IEA
- DENND5B (DENN domain containing 5B): involved in, IEA
- LPL (lipoprotein lipase): involved in, IEA
